Organism: Homo sapiens
Source: TransmiR v3, ChIP-seq

Level 1: binding at a predicted promoter (275):
hsa-mir-6860, hsa-mir-5188, hsa-mir-4514, hsa-mir-1179, hsa-mir-3159, hsa-mir-6717, hsa-mir-649, hsa-mir-5692c-2, hsa-mir-200a, hsa-mir-6788, hsa-mir-5191, hsa-mir-4802, hsa-mir-10400, hsa-mir-1538, hsa-mir-12119, hsa-mir-639, hsa-mir-335, hsa-mir-10526, hsa-mir-3913-1, hsa-mir-139, hsa-mir-5787, hsa-mir-12115, hsa-mir-4522, hsa-mir-9718, hsa-mir-5696,
hsa-mir-6511a-2, hsa-mir-8076, hsa-mir-4477a, hsa-mir-4665, hsa-mir-10396b, hsa-mir-10396a, hsa-mir-548v, hsa-mir-10401, hsa-mir-4256, hsa-mir-3660, hsa-mir-10522, hsa-mir-3913-2, hsa-mir-4737, hsa-mir-1302-2, hsa-mir-486-1, hsa-mir-153-1, hsa-mir-3649, hsa-mir-5093, hsa-mir-219a-1, hsa-mir-7847, hsa-mir-1231, hsa-mir-7-3, hsa-mir-3180-5, hsa-mir-4733, hsa-mir-421,
hsa-mir-4701, hsa-mir-548ak, hsa-mir-5693, hsa-mir-4420, hsa-mir-6083, hsa-mir-603, hsa-mir-4794, hsa-mir-4763, hsa-mir-4757, hsa-mir-1910, hsa-mir-3124, hsa-mir-3648-2, hsa-mir-9898, hsa-mir-12118, hsa-mir-1284, hsa-mir-4492, hsa-mir-132, hsa-mir-7844, hsa-mir-6089-1, hsa-mir-4785, hsa-mir-9899, hsa-mir-6810, hsa-mir-1184-2, hsa-mir-4712, hsa-mir-4496,
hsa-mir-1302-10, hsa-mir-6829, hsa-mir-141, hsa-mir-563, hsa-mir-12136, hsa-mir-10393, hsa-mir-125b-1, hsa-mir-3185, hsa-mir-9851, hsa-mir-4466, hsa-mir-3934, hsa-mir-3156-3, hsa-mir-3927, hsa-mir-9986, hsa-mir-6859-2, hsa-mir-4683, hsa-mir-145, hsa-mir-6757, hsa-mir-3678, hsa-mir-146b, hsa-mir-342, hsa-mir-548x, hsa-mir-429, hsa-mir-4516, hsa-mir-330,
hsa-mir-7853, hsa-mir-3661, hsa-mir-1208, hsa-mir-4667, hsa-mir-1302-3, hsa-mir-3184, hsa-mir-4529, hsa-mir-5004, hsa-mir-4645, hsa-mir-551a, hsa-mir-4304, hsa-mir-12129, hsa-mir-12121, hsa-mir-4536-1, hsa-mir-12127, hsa-mir-8075, hsa-mir-3132, hsa-mir-374a, hsa-mir-181c, hsa-mir-143, hsa-mir-200c, hsa-mir-4640, hsa-mir-4713, hsa-mir-328, hsa-mir-1470,
hsa-mir-6833, hsa-mir-4520-2, hsa-mir-6076, hsa-mir-3650, hsa-mir-7153, hsa-mir-4425, hsa-mir-760, hsa-mir-3688-2, hsa-mir-11401, hsa-mir-6716, hsa-mir-4678, hsa-mir-4703, hsa-mir-3908, hsa-mir-3199-1, hsa-mir-651, hsa-mir-3179-3, hsa-mir-9-3, hsa-mir-5703, hsa-mir-26a-1, hsa-mir-5002, hsa-mir-6770-2, hsa-mir-10392, hsa-mir-1184-3, hsa-mir-4276, hsa-mir-606,
hsa-mir-1234, hsa-mir-6720, hsa-mir-486-2, hsa-mir-1199, hsa-mir-4462, hsa-mir-3196, hsa-mir-1271, hsa-mir-6129, hsa-mir-6131, hsa-mir-6126, hsa-mir-3180-2, hsa-mir-938, hsa-mir-12130, hsa-mir-190b, hsa-mir-200b, hsa-mir-4746, hsa-mir-4743, hsa-mir-10523, hsa-mir-3183, hsa-mir-6529, hsa-mir-196b, hsa-mir-3180-1, hsa-mir-4530, hsa-mir-129-2, hsa-mir-10395,
hsa-mir-6773, hsa-mir-10525, hsa-mir-3178, hsa-mir-9903, hsa-mir-1249, hsa-mir-181d, hsa-mir-5684, hsa-mir-4710, hsa-mir-4674, hsa-mir-3179-2, hsa-mir-4280, hsa-mir-2682, hsa-mir-7-2, hsa-mir-3180-3, hsa-mir-3190, hsa-mir-6730, hsa-mir-587, hsa-mir-6724-1, hsa-mir-10399, hsa-mir-6815, hsa-mir-4290, hsa-mir-4508, hsa-mir-3143, hsa-mir-12117, hsa-mir-5580,
hsa-mir-4486, hsa-mir-6090, hsa-mir-4796, hsa-mir-190a, hsa-mir-4293, hsa-mir-10398, hsa-let-7b, hsa-mir-3928, hsa-mir-1205, hsa-mir-12114, hsa-mir-7845, hsa-mir-4726, hsa-mir-604, hsa-mir-548f-3, hsa-mir-1976, hsa-mir-670, hsa-mir-7112, hsa-mir-1285-2, hsa-mir-12122, hsa-mir-4660, hsa-mir-7155, hsa-mir-1206, hsa-mir-6782, hsa-mir-4754, hsa-mir-4734,
hsa-mir-548z, hsa-mir-663a, hsa-mir-6738, hsa-mir-1843, hsa-mir-4536-2, hsa-mir-374b, hsa-mir-545, hsa-mir-4298, hsa-mir-320b-1, hsa-mir-935, hsa-mir-1225, hsa-mir-9-2, hsa-mir-7850, hsa-mir-9902-2, hsa-mir-5700, hsa-mir-3648-1, hsa-mir-378h, hsa-mir-718, hsa-mir-6726, hsa-mir-5087, hsa-mir-6073, hsa-mir-26b, hsa-mir-1207, hsa-mir-10397, hsa-let-7a-3,
hsa-mir-3188, hsa-mir-7846, hsa-mir-4503, hsa-mir-10394, hsa-mir-3919, hsa-mir-6077, hsa-mir-5689, hsa-mir-4638, hsa-mir-1184-1, hsa-mir-4773-2, hsa-mir-4260, hsa-mir-4716, hsa-mir-5584, hsa-mir-212, hsa-mir-661, hsa-mir-568, hsa-mir-12133, hsa-mir-3197, hsa-mir-4284, hsa-mir-1233-2, hsa-mir-4322, hsa-mir-4442, hsa-mir-3180-4, hsa-mir-197, hsa-mir-4767

Level 2: binding at a promoter supported by high-throughput data (775):
hsa-let-7a-1, hsa-let-7a-2, hsa-let-7d, hsa-let-7e, hsa-let-7f-1, hsa-let-7f-2, hsa-let-7g, hsa-let-7i, hsa-mir-100, hsa-mir-101-1, hsa-mir-101-2, hsa-mir-103a-1, hsa-mir-103a-2, hsa-mir-106b, hsa-mir-107, hsa-mir-10a, hsa-mir-1178, hsa-mir-1180, hsa-mir-1181, hsa-mir-1182, hsa-mir-1183, hsa-mir-1204, hsa-mir-1226, hsa-mir-1227, hsa-mir-1228,
hsa-mir-1229, hsa-mir-1236, hsa-mir-1237, hsa-mir-1238, hsa-mir-1243, hsa-mir-1244-1, hsa-mir-1248, hsa-mir-1252, hsa-mir-1253, hsa-mir-1254-1, hsa-mir-1255a, hsa-mir-1255b-2, hsa-mir-1256, hsa-mir-125a, hsa-mir-1262, hsa-mir-1268b, hsa-mir-1270, hsa-mir-1273c, hsa-mir-1273d, hsa-mir-1273f, hsa-mir-1273g, hsa-mir-1276, hsa-mir-1277, hsa-mir-1278, hsa-mir-128-1,
hsa-mir-1281, hsa-mir-1285-1, hsa-mir-1287, hsa-mir-1288, hsa-mir-1289-1, hsa-mir-1290, hsa-mir-1291, hsa-mir-1292, hsa-mir-1293, hsa-mir-1294, hsa-mir-1296, hsa-mir-1302-11, hsa-mir-1302-4, hsa-mir-1303, hsa-mir-1304, hsa-mir-1305, hsa-mir-1306, hsa-mir-1307, hsa-mir-130a, hsa-mir-130b, hsa-mir-1322, hsa-mir-1343, hsa-mir-138-1, hsa-mir-140, hsa-mir-1469,
hsa-mir-146a, hsa-mir-148b, hsa-mir-149, hsa-mir-150, hsa-mir-151a, hsa-mir-1537, hsa-mir-1539, hsa-mir-155, hsa-mir-15a, hsa-mir-15b, hsa-mir-16-1, hsa-mir-16-2, hsa-mir-17, hsa-mir-181a-1, hsa-mir-181a-2, hsa-mir-181b-1, hsa-mir-181b-2, hsa-mir-182, hsa-mir-1825, hsa-mir-183, hsa-mir-185, hsa-mir-186, hsa-mir-188, hsa-mir-18a, hsa-mir-1908,
hsa-mir-1909, hsa-mir-191, hsa-mir-1913, hsa-mir-1914, hsa-mir-193a, hsa-mir-193b, hsa-mir-196a-1, hsa-mir-196a-2, hsa-mir-198, hsa-mir-199a-1, hsa-mir-199a-2, hsa-mir-19a, hsa-mir-19b-1, hsa-mir-20a, hsa-mir-21, hsa-mir-210, hsa-mir-2110, hsa-mir-2116, hsa-mir-214, hsa-mir-218-1, hsa-mir-22, hsa-mir-221, hsa-mir-222, hsa-mir-224, hsa-mir-2276,
hsa-mir-2277, hsa-mir-2278, hsa-mir-2355, hsa-mir-23a, hsa-mir-23b, hsa-mir-24-1, hsa-mir-24-2, hsa-mir-2467, hsa-mir-25, hsa-mir-26a-2, hsa-mir-27a, hsa-mir-27b, hsa-mir-28, hsa-mir-2861, hsa-mir-2909, hsa-mir-29b-2, hsa-mir-29c, hsa-mir-301a, hsa-mir-301b, hsa-mir-3064, hsa-mir-30a, hsa-mir-30b, hsa-mir-30c-1, hsa-mir-30c-2, hsa-mir-30d,
hsa-mir-30e, hsa-mir-31, hsa-mir-3115, hsa-mir-3120, hsa-mir-3121, hsa-mir-3122, hsa-mir-3125, hsa-mir-3126, hsa-mir-3127, hsa-mir-3128, hsa-mir-3129, hsa-mir-3130-2, hsa-mir-3133, hsa-mir-3134, hsa-mir-3135a, hsa-mir-3136, hsa-mir-3137, hsa-mir-3138, hsa-mir-3139, hsa-mir-3140, hsa-mir-3142, hsa-mir-3144, hsa-mir-3146, hsa-mir-3150a, hsa-mir-3153,
hsa-mir-3155a, hsa-mir-3157, hsa-mir-3158-1, hsa-mir-3160-1, hsa-mir-3161, hsa-mir-3162, hsa-mir-3163, hsa-mir-3164, hsa-mir-3165, hsa-mir-3170, hsa-mir-3171, hsa-mir-3173, hsa-mir-3175, hsa-mir-3176, hsa-mir-3177, hsa-mir-3179-1, hsa-mir-3179-4, hsa-mir-3181, hsa-mir-3182, hsa-mir-3189, hsa-mir-3192, hsa-mir-3193, hsa-mir-3198-2, hsa-mir-3199-2, hsa-mir-32,
hsa-mir-3202-1, hsa-mir-320a, hsa-mir-320b-2, hsa-mir-324, hsa-mir-326, hsa-mir-339, hsa-mir-33a, hsa-mir-33b, hsa-mir-340, hsa-mir-345, hsa-mir-3605, hsa-mir-3607, hsa-mir-3609, hsa-mir-361, hsa-mir-3610, hsa-mir-3611, hsa-mir-3613, hsa-mir-3614, hsa-mir-3615, hsa-mir-3616, hsa-mir-3618, hsa-mir-3619, hsa-mir-362, hsa-mir-3620, hsa-mir-3651,
hsa-mir-3652, hsa-mir-3653, hsa-mir-3654, hsa-mir-3655, hsa-mir-3656, hsa-mir-3657, hsa-mir-3658, hsa-mir-365a, hsa-mir-365b, hsa-mir-3662, hsa-mir-3667, hsa-mir-3671, hsa-mir-3677, hsa-mir-3679, hsa-mir-3680-1, hsa-mir-3680-2, hsa-mir-3684, hsa-mir-3691, hsa-mir-3692, hsa-mir-378d-2, hsa-mir-378j, hsa-mir-3909, hsa-mir-3912, hsa-mir-3916, hsa-mir-3917,
hsa-mir-3922, hsa-mir-3936, hsa-mir-3939, hsa-mir-3940, hsa-mir-3941, hsa-mir-3942, hsa-mir-3944, hsa-mir-3960, hsa-mir-3973, hsa-mir-3978, hsa-mir-423, hsa-mir-424, hsa-mir-425, hsa-mir-4257, hsa-mir-4258, hsa-mir-4259, hsa-mir-4263, hsa-mir-4285, hsa-mir-4292, hsa-mir-4295, hsa-mir-4296, hsa-mir-4306, hsa-mir-4307, hsa-mir-4308, hsa-mir-4315-1,
hsa-mir-4315-2, hsa-mir-4326, hsa-mir-4422, hsa-mir-4434, hsa-mir-4435-1, hsa-mir-4435-2, hsa-mir-4438, hsa-mir-4439, hsa-mir-4440, hsa-mir-4441, hsa-mir-4444-1, hsa-mir-4448, hsa-mir-4449, hsa-mir-4451, hsa-mir-4452, hsa-mir-4453, hsa-mir-4457, hsa-mir-4458, hsa-mir-4459, hsa-mir-4461, hsa-mir-4467, hsa-mir-4469, hsa-mir-4470, hsa-mir-4479, hsa-mir-4482,
hsa-mir-4485, hsa-mir-4489, hsa-mir-4498, hsa-mir-4499, hsa-mir-449a, hsa-mir-449b, hsa-mir-449c, hsa-mir-4504, hsa-mir-4506, hsa-mir-450a-1, hsa-mir-450a-2, hsa-mir-450b, hsa-mir-4511, hsa-mir-4512, hsa-mir-4515, hsa-mir-4517, hsa-mir-4519, hsa-mir-452, hsa-mir-4523, hsa-mir-4525, hsa-mir-4534, hsa-mir-454, hsa-mir-4632, hsa-mir-4633, hsa-mir-4635,
hsa-mir-4636, hsa-mir-4637, hsa-mir-4639, hsa-mir-4641, hsa-mir-4642, hsa-mir-4644, hsa-mir-4646, hsa-mir-4647, hsa-mir-4648, hsa-mir-4651, hsa-mir-4653, hsa-mir-4655, hsa-mir-4657, hsa-mir-4658, hsa-mir-4659a, hsa-mir-4663, hsa-mir-4664, hsa-mir-4666a, hsa-mir-4668, hsa-mir-4669, hsa-mir-4672, hsa-mir-4673, hsa-mir-4676, hsa-mir-4677, hsa-mir-4680,
hsa-mir-4681, hsa-mir-4685, hsa-mir-4687, hsa-mir-4688, hsa-mir-4690, hsa-mir-4691, hsa-mir-4695, hsa-mir-4700, hsa-mir-4706, hsa-mir-4707, hsa-mir-4709, hsa-mir-4720, hsa-mir-4721, hsa-mir-4722, hsa-mir-4723, hsa-mir-4725, hsa-mir-4727, hsa-mir-4728, hsa-mir-4730, hsa-mir-4731, hsa-mir-4735, hsa-mir-4738, hsa-mir-4741, hsa-mir-4742, hsa-mir-4744,
hsa-mir-4745, hsa-mir-4747, hsa-mir-4748, hsa-mir-4749, hsa-mir-4750, hsa-mir-4751, hsa-mir-4753, hsa-mir-4755, hsa-mir-4758, hsa-mir-4761, hsa-mir-4762, hsa-mir-4765, hsa-mir-4766, hsa-mir-4769, hsa-mir-4771-2, hsa-mir-4773-1, hsa-mir-4774, hsa-mir-4775, hsa-mir-4777, hsa-mir-4779, hsa-mir-4781, hsa-mir-4782, hsa-mir-4784, hsa-mir-4786, hsa-mir-4793,
hsa-mir-4795, hsa-mir-4797, hsa-mir-4799, hsa-mir-4800, hsa-mir-4803, hsa-mir-4804, hsa-mir-484, hsa-mir-491, hsa-mir-4999, hsa-mir-499a, hsa-mir-5000, hsa-mir-5001, hsa-mir-5003, hsa-mir-5006, hsa-mir-5008, hsa-mir-5009, hsa-mir-500a, hsa-mir-500b, hsa-mir-501, hsa-mir-5010, hsa-mir-502, hsa-mir-503, hsa-mir-5047, hsa-mir-505, hsa-mir-5088,
hsa-mir-5089, hsa-mir-5090, hsa-mir-5091, hsa-mir-5094, hsa-mir-5095, hsa-mir-5096, hsa-mir-5192, hsa-mir-5193, hsa-mir-5194, hsa-mir-532, hsa-mir-542, hsa-mir-544b, hsa-mir-548a-3, hsa-mir-548ac, hsa-mir-548al, hsa-mir-548am, hsa-mir-548aq, hsa-mir-548ar, hsa-mir-548at, hsa-mir-548au, hsa-mir-548aw, hsa-mir-548bb, hsa-mir-548c, hsa-mir-548d-1, hsa-mir-548e,
hsa-mir-548h-1, hsa-mir-548h-3, hsa-mir-548j, hsa-mir-548k, hsa-mir-548l, hsa-mir-548n, hsa-mir-548o-2, hsa-mir-548s, hsa-mir-548t, hsa-mir-548u, hsa-mir-550a-1, hsa-mir-550a-2, hsa-mir-550a-3, hsa-mir-551b, hsa-mir-553, hsa-mir-554, hsa-mir-555, hsa-mir-558, hsa-mir-5581, hsa-mir-5582, hsa-mir-5585, hsa-mir-5586, hsa-mir-5587, hsa-mir-5588, hsa-mir-559,
hsa-mir-561, hsa-mir-562, hsa-mir-564, hsa-mir-566, hsa-mir-567, hsa-mir-5687, hsa-mir-5690, hsa-mir-5692b, hsa-mir-5695, hsa-mir-5697, hsa-mir-5706, hsa-mir-571, hsa-mir-574, hsa-mir-576, hsa-mir-578, hsa-mir-579, hsa-mir-580, hsa-mir-581, hsa-mir-582, hsa-mir-583, hsa-mir-584, hsa-mir-586, hsa-mir-588, hsa-mir-589, hsa-mir-590,
hsa-mir-591, hsa-mir-593, hsa-mir-597, hsa-mir-598, hsa-mir-600, hsa-mir-601, hsa-mir-605, hsa-mir-607, hsa-mir-6070, hsa-mir-6075, hsa-mir-6079, hsa-mir-6081, hsa-mir-6084, hsa-mir-609, hsa-mir-611, hsa-mir-612, hsa-mir-6124, hsa-mir-6125, hsa-mir-613, hsa-mir-6132, hsa-mir-6133, hsa-mir-614, hsa-mir-615, hsa-mir-616, hsa-mir-619,
hsa-mir-620, hsa-mir-621, hsa-mir-623, hsa-mir-624, hsa-mir-625, hsa-mir-626, hsa-mir-627, hsa-mir-628, hsa-mir-629, hsa-mir-630, hsa-mir-632, hsa-mir-634, hsa-mir-635, hsa-mir-636, hsa-mir-637, hsa-mir-638, hsa-mir-640, hsa-mir-641, hsa-mir-643, hsa-mir-644a, hsa-mir-647, hsa-mir-648, hsa-mir-6501, hsa-mir-6502, hsa-mir-6504,
hsa-mir-6505, hsa-mir-6506, hsa-mir-6508, hsa-mir-6509, hsa-mir-6511a-1, hsa-mir-6511b-1, hsa-mir-6511b-2, hsa-mir-6512, hsa-mir-6513, hsa-mir-6514, hsa-mir-6515, hsa-mir-6516, hsa-mir-652, hsa-mir-658, hsa-mir-659, hsa-mir-660, hsa-mir-664a, hsa-mir-664b, hsa-mir-671, hsa-mir-6719, hsa-mir-6721, hsa-mir-6727, hsa-mir-6728, hsa-mir-6729, hsa-mir-6732,
hsa-mir-6733, hsa-mir-6734, hsa-mir-6735, hsa-mir-6736, hsa-mir-6737, hsa-mir-6739, hsa-mir-6740, hsa-mir-6741, hsa-mir-6742, hsa-mir-6743, hsa-mir-6745, hsa-mir-6746, hsa-mir-6747, hsa-mir-6748, hsa-mir-6749, hsa-mir-6750, hsa-mir-6751, hsa-mir-6752, hsa-mir-6753, hsa-mir-6754, hsa-mir-6755, hsa-mir-6758, hsa-mir-6759, hsa-mir-6762, hsa-mir-6764,
hsa-mir-6766, hsa-mir-6767, hsa-mir-6768, hsa-mir-6769a, hsa-mir-6770-1, hsa-mir-6770-3, hsa-mir-6771, hsa-mir-6772, hsa-mir-6775, hsa-mir-6776, hsa-mir-6777, hsa-mir-6778, hsa-mir-6779, hsa-mir-6780a, hsa-mir-6780b, hsa-mir-6781, hsa-mir-6783, hsa-mir-6784, hsa-mir-6785, hsa-mir-6786, hsa-mir-6787, hsa-mir-6789, hsa-mir-6790, hsa-mir-6791, hsa-mir-6793,
hsa-mir-6796, hsa-mir-6797, hsa-mir-6798, hsa-mir-6799, hsa-mir-6800, hsa-mir-6801, hsa-mir-6802, hsa-mir-6803, hsa-mir-6804, hsa-mir-6805, hsa-mir-6806, hsa-mir-6807, hsa-mir-6808, hsa-mir-6811, hsa-mir-6812, hsa-mir-6813, hsa-mir-6814, hsa-mir-6816, hsa-mir-6817, hsa-mir-6818, hsa-mir-6819, hsa-mir-6820, hsa-mir-6821, hsa-mir-6822, hsa-mir-6823,
hsa-mir-6824, hsa-mir-6825, hsa-mir-6826, hsa-mir-6827, hsa-mir-6830, hsa-mir-6831, hsa-mir-6832, hsa-mir-6834, hsa-mir-6835, hsa-mir-6836, hsa-mir-6837, hsa-mir-6838, hsa-mir-6839, hsa-mir-6840, hsa-mir-6842, hsa-mir-6843, hsa-mir-6844, hsa-mir-6845, hsa-mir-6846, hsa-mir-6847, hsa-mir-6848, hsa-mir-6849, hsa-mir-6850, hsa-mir-6851, hsa-mir-6852,
hsa-mir-6853, hsa-mir-6854, hsa-mir-6855, hsa-mir-6856, hsa-mir-6857, hsa-mir-6858, hsa-mir-6859-1, hsa-mir-6859-3, hsa-mir-6861, hsa-mir-6862-1, hsa-mir-6862-2, hsa-mir-6864, hsa-mir-6865, hsa-mir-6866, hsa-mir-6868, hsa-mir-6869, hsa-mir-6870, hsa-mir-6871, hsa-mir-6873, hsa-mir-6874, hsa-mir-6875, hsa-mir-6876, hsa-mir-6877, hsa-mir-6878, hsa-mir-6879,
hsa-mir-6880, hsa-mir-6881, hsa-mir-6882, hsa-mir-6883, hsa-mir-6884, hsa-mir-6885, hsa-mir-6886, hsa-mir-6888, hsa-mir-6889, hsa-mir-6890, hsa-mir-6891, hsa-mir-6892, hsa-mir-6893, hsa-mir-6894, hsa-mir-6895, hsa-mir-7-1, hsa-mir-7106, hsa-mir-7107, hsa-mir-7108, hsa-mir-7109, hsa-mir-711, hsa-mir-7110, hsa-mir-7111, hsa-mir-7113, hsa-mir-7114,
hsa-mir-7150, hsa-mir-7161, hsa-mir-744, hsa-mir-761, hsa-mir-762, hsa-mir-7641-2, hsa-mir-765, hsa-mir-766, hsa-mir-769, hsa-mir-7703, hsa-mir-7705, hsa-mir-7706, hsa-mir-7851, hsa-mir-7854, hsa-mir-7856, hsa-mir-7974, hsa-mir-7976, hsa-mir-8055, hsa-mir-8057, hsa-mir-8058, hsa-mir-8063, hsa-mir-8064, hsa-mir-8066, hsa-mir-8072, hsa-mir-8073,
hsa-mir-8077, hsa-mir-8082, hsa-mir-8085, hsa-mir-877, hsa-mir-887, hsa-mir-922, hsa-mir-92a-1, hsa-mir-92b, hsa-mir-93, hsa-mir-933, hsa-mir-936, hsa-mir-937, hsa-mir-939, hsa-mir-940, hsa-mir-941-1, hsa-mir-941-2, hsa-mir-941-3, hsa-mir-941-4, hsa-mir-941-5, hsa-mir-942, hsa-mir-943, hsa-mir-95, hsa-mir-96, hsa-mir-98, hsa-mir-99b

Transcription factor: SMAD3 (SMAD family member 3)
